Organism: Homo sapiens
Source: Harmonizome dataset GO Molecular Function Annotations 2025
Set type: molecular function
Association: gene-molecular function associations from curated gene annotations
Measurement: association by literature curation

Genes (23):
- PARG (poly(ADP-ribose) glycohydrolase)
- CTBS (chitobiase)
- EGFL7 (EGF like domain multiple 7)
- HPSE (heparanase)
- MAN1A1 (mannosidase alpha class 1A member 1)
- CHIT1 (chitinase 1)
- CHIA (chitinase acidic)
- HYAL2 (hyaluronidase 2)
- OVGP1 (oviductal glycoprotein 1)
- CHI3L1 (chitinase 3 like 1)
- HPSE2 (heparanase 2 (inactive))
- NEU3 (neuraminidase 3)
- MOGS (mannosyl-oligosaccharide glucosidase)
- LCT (lactase)
- GBA3 (glucosylceramidase beta 3 (gene/pseudogene))
- ABHD10 (abhydrolase domain containing 10, depalmitoylase)
- ENGASE (endo-beta-N-acetylglucosaminidase)
- GUSB (glucuronidase beta)
- HEXD (hexosaminidase D)
- CHI3L2 (chitinase 3 like 2)
- ADPRS (ADP-ribosylserine hydrolase)
- IDUA (alpha-L-iduronidase)
- HYAL3 (hyaluronidase 3)

Gene set: hydrolase activity, hydrolyzing O-glycosyl compounds
Catalysis of the hydrolysis of any O-glycosyl bond. (Gene Ontology, GO_0004553)
Link: http://amigo.geneontology.org/amigo/term/GO:0004553
